Lumbricus terrestris: curated Gene Ontology annotations
Source: UniProt-GOA
Evidence codes: IDA direct assay; ISS sequence or structural similarity

mitochondrial inner membrane (cellular component, GO:0005743)
- COII (Cytochrome c oxidase subunit 2): located in, ISS
- COIII (Cytochrome c oxidase subunit 3): located in, ISS
- COI (Cytochrome c oxidase subunit 1): located in, ISS
- MT-CYB (Cytochrome b): located in, ISS

actin filament capping (biological process, GO:0051693)
- AM (Gelsolin-like protein 1): involved in, IDA PMID:9395293

actin filament polymerization (biological process, GO:0030041)
- AM: involved in, IDA

actin filament severing (biological process, GO:0051014)
- AM: involved in, IDA PMID:9395293

actin nucleation (biological process, GO:0045010)
- AM: involved in, IDA; involved in, IDA PMID:9395293

ATP hydrolysis activity (molecular function, GO:0016887)
- ACT1 (Actin-1): enables, ISS
- ACT2 (Actin-2): enables, ISS

actin binding (molecular function, GO:0003779)
- AM: enables, IDA PMID:9395293

actin filament severing activity (molecular function, GO:0003789)
- AM: enables, IDA

calcium ion binding (molecular function, GO:0005509)
- AM: enables, IDA PMID:9395293

cytochrome-c oxidase activity (molecular function, GO:0004129)
- COII: enables, ISS
- COIII: enables, ISS
- COI: enables, ISS
